# regulation of ERAD pathway

Organism: Danio rerio
Source: Gene Ontology annotations
Aspect: biological process
Evidence codes: IBA biological aspect of ancestor

Any process that modulates the frequency, rate or extent of ERAD pathway.

Genes annotated directly (1):
- herpud1 (homocysteine inducible ER protein with ubiquitin like domain 1): involved in, IBA

Further genes annotated to more specific terms (3):
- rnft2 (ring finger protein, transmembrane 2)
- tmem259 (transmembrane protein 259)
- ubxn2a (UBX domain protein 2A)

Identifier: GO:1904292
Synonyms: regulation of endoplasmic reticulum-associated degradation
Parent terms: is a regulation of proteasomal protein catabolic process; is a regulation of response to endoplasmic reticulum stress
Regulates: regulates ERAD pathway
Child terms with annotated genes: negative regulation of ERAD pathway (1); positive regulation of ERAD pathway (2)
